Organism: Mus musculus
Source: Gene Ontology annotations
Aspect: biological process
Evidence codes: IBA biological aspect of ancestor; IDA direct assay; IEA electronic annotation; IGI genetic interaction; IMP mutant phenotype; ISO sequence orthology; ISS sequence or structural similarity

Genes annotated directly (48):
- Acp2 (acid phosphatase 2, lysosomal): acts upstream of or within, IMP PMID:15604265; IMP PMID:9228031 | involved in, IBA
- Ap3b1 (adaptor-related protein complex 3, beta 1 subunit): acts upstream of or within, IMP PMID:30786955; IMP PMID:9931340
- Ap5z1 (adaptor-related protein complex 5, zeta 1 subunit): acts upstream of or within, IMP PMID:37871017
- Arsg (arylsulfatase G): acts upstream of or within, IMP PMID:26975023
- Becn1 (beclin 1, autophagy related): acts upstream of or within, IMP PMID:18497889
- Chmp5 (charged multivesicular body protein 5): acts upstream of or within, IMP PMID:16567502
- Cln3 (CLN3 lysosomal/endosomal transmembrane protein, battenin): acts upstream of or within, IMP (occurs in brain) PMID:10191119; IMP (occurs in cerebral cortex) PMID:10440905; IMP (occurs in CNS neuron (sensu Vertebrata); occurs in brain) PMID:10527801; IMP (occurs in granule cell; occurs in cerebellum) PMID:15588329
- Cln5 (ceroid-lipofuscinosis, neuronal 5): acts upstream of or within, IMP (occurs in midbrain) PMID:15459177; IMP (occurs in thalamus) PMID:15459177; IMP (occurs in cerebral cortex) PMID:15459177; IMP (occurs in hippocampus) PMID:15459177 | involved in, IBA
- Cln6 (ceroid-lipofuscinosis, neuronal 6): acts upstream of or within, IMP (occurs in brain) PMID:26681805; IMP PMID:9600738
- Cln8 (CLN8 transmembrane ER and ERGIC protein): acts upstream of or within, IMP (occurs in interneuron; occurs in hippocampus) PMID:10087069; IMP (occurs in fibroblast) PMID:7613514; IMP (occurs in heart) PMID:8144516; IMP (occurs in liver) PMID:8144516; 13 more
- Clvs1 (clavesin 1): involved in, ISS; IBA; ISO; IEA
- Clvs2 (clavesin 2): involved in, ISS; IBA; ISO; IEA
- Creg1 (cellular repressor of E1A-stimulated genes 1): acts upstream of or within, IMP PMID:33966596
- Fhip1b (FHF complex subunit HOOK interacting protein 1B): involved in, ISS; IBA; ISO
- Gaa (glucosidase, alpha, acid): acts upstream of or within, IMP (occurs in cell of skeletal muscle; occurs in skeletal muscle tissue) PMID:10547605; IMP (occurs in smooth muscle cell; occurs in detrusor muscle of bladder) PMID:10547605; IMP (occurs in smooth muscle cell; occurs in myometrium) PMID:10547605; IMP (occurs in smooth muscle cell; occurs in bronchiole) PMID:10547605; 15 more | involved in, IBA; IEA; ISO
- Gba1 (glucosylceramidase beta 1): involved in, IMP PMID:27378698; ISS; IEA; ISO
- Gnptab (N-acetylglucosamine-1-phosphate transferase, alpha and beta subunits): involved in, ISS; IBA; IEA; ISO
- Grn (granulin): involved in, IMP PMID:27789271
- Gusb (glucuronidase, beta): acts upstream of or within, IMP (occurs in chondrocyte) PMID:28872463; IMP PMID:32102934
- Hexa (hexosaminidase A): acts upstream of or within, IMP (occurs in ciliated epithelial cell; occurs in epididymis) PMID:10591619; IMP (occurs in CNS neuron (sensu Vertebrata); occurs in hypothalamus) PMID:14972652; IMP (occurs in CNS neuron (sensu Vertebrata); occurs in amygdala) PMID:14972652; IMP (occurs in CNS neuron (sensu Vertebrata); occurs in piriform cortex) PMID:14972652; 63 more | involved in, IEA
- Hexb (hexosaminidase B): acts upstream of or within, IMP (occurs in epithelial cell; occurs in renal proximal convoluted tubule) PMID:8789434; IMP (occurs in Kupffer cell; occurs in liver) PMID:8789434; IMP (occurs in endothelial cell; occurs in liver) PMID:8789434; IMP (occurs in liver parenchyma) PMID:8789434; 38 more | involved in, IEA
- Hps1 (HPS1, biogenesis of lysosomal organelles complex 3 subunit 1): acts upstream of or within, IMP PMID:30786955
- Hps4 (HPS4, biogenesis of lysosomal organelles complex 3 subunit 2): involved in, IEA; ISO; ISS PMID:12663659
- Hsd17b1 (hydroxysteroid (17-beta) dehydrogenase 1): acts upstream of or within, IMP PMID:29180785
- Idua (iduronidase, alpha-L): acts upstream of or within, IMP PMID:19751987; IMP PMID:9097952
- Lamtor1 (late endosomal/lysosomal adaptor, MAPK and MTOR activator 1): involved in, IMP PMID:19177150; IEA
- Lipa (lipase A, lysosomal acid type): acts upstream of or within, IMP PMID:25807535; IMP PMID:29374543
- Lyset (lysosomal enzyme trafficking factor): acts upstream of or within, IMP PMID:36074821 | involved in, ISS; IEA; ISO
- Lyst (lysosomal trafficking regulator): acts upstream of or within, IMP PMID:1113502; IMP PMID:4031470; IMP PMID:4697831; IMP (occurs in fibroblast; occurs in skin) PMID:6170520; 1 more | involved in, IBA
- Mamdc4 (MAM domain containing 4): acts upstream of or within, IMP (occurs in enterocyte) PMID:29322087
- Mfsd8 (major facilitator superfamily domain containing 8): acts upstream of or within, IMP (occurs in hippocampus) PMID:24423645; IMP PMID:26681805; IMP (occurs in cerebellar granule cell precursor) PMID:30301600; IDA PMID:35025759; 2 more | involved in, IBA
- Naglu (alpha-N-acetylglucosaminidase (Sanfilippo disease IIIB)): acts upstream of or within, IMP PMID:17712420; IMP PMID:19632871; IMP PMID:25524704; IMP PMID:26607664
- Pi4kb (phosphatidylinositol 4-kinase beta): acts upstream of or within, ISO PMID:25365221
- Pikfyve (phosphoinositide kinase, FYVE type zinc finger containing): involved in, IMP PMID:25178411
- Ppt1 (palmitoyl-protein thioesterase 1): acts upstream of or within, IMP (occurs in brain) PMID:16368712; IMP (occurs in CNS neuron (sensu Vertebrata); occurs in cerebral cortex) PMID:16542649
- Snapin (SNAP-associated protein): acts upstream of or within, IMP (occurs in neuron) PMID:20920792
- Spg11 (SPG11, spatacsin vesicle trafficking associated): acts upstream of or within, IMP (occurs in neuron) PMID:26284655; IMP PMID:28237315; IMP PMID:31637311; IMP PMID:37871017; 1 more
- Tfe3 (transcription factor E3): involved in, ISS; ISO
- Tfeb (transcription factor EB): acts upstream of or within, IMP PMID:31637311 | involved in, ISS; IBA; IEA; ISO
- Tmem106b (transmembrane protein 106B): acts upstream of or within, IMP (occurs in cerebral cortex neuron) PMID:25066864 | involved in, IBA
- Tmem63a (transmembrane protein 63a): involved in, IDA PMID:38388853
- Tpp1 (tripeptidyl peptidase I): acts upstream of or within, IMP (occurs in motor neuron; occurs in spinal cord) PMID:15483130; IMP (occurs in sensory neuron; occurs in dorsal root ganglion) PMID:15483130; IMP (occurs in CNS neuron (sensu Vertebrata); occurs in thalamus) PMID:15483130; IMP (occurs in CNS neuron (sensu Vertebrata); occurs in cerebral cortex) PMID:15483130; 4 more
- Ttpal (tocopherol (alpha) transfer protein-like): involved in, IEA
- Vps18 (VPS18 CORVET/HOPS core subunit): involved in, IBA; IEA; ISO
- Vps35 (VPS35 retromer complex component): involved in, IMP (occurs in midbrain dopaminergic neuron; happens during embryo stage) PMID:26203154
- Washc5 (WASH complex subunit 5): acts upstream of or within, IMP PMID:30061306; ISO PMID:30061306
- Zfyve26 (zinc finger, FYVE domain containing 26): acts upstream of or within, IMP PMID:37871017; ISO PMID:25365221 | involved in, IEA
- Zkscan3 (zinc finger with KRAB and SCAN domains 3): involved in, ISS

Genes annotated directly: involved in, ISS; IEA; ISO (6):
Aktip, Hook1, Hook2, Hook3, Mbtps1, Myo7a

Genes annotated directly: acts upstream of or within, ISO (14):
Btrc, Cul1, Flcn, Fnip1, Igtp, Irgm1, Irgm2, Mcoln1, Mtor, Ppp3cb, Prkaa1, Rbx1, Rragc, Ywhaz

Genes annotated directly: involved in, IEA; ISO (4):
Lrrk2, Abca1, Pdzd8, Tpcn2

Further genes annotated to more specific terms (30):
- Arf1 (ARF GTPase 1)
- Arf5 (ARF GTPase 5)
- Arl8b (ADP-ribosylation factor-like 8B)
- Atp10b (ATPase, class V, type 10B)
- Chmp1a (charged multivesicular body protein 1A)
- Chmp1b (charged multivesicular body protein 1B)
- Chmp1b2 (charged multivesicular body protein 1B2)
- Chmp2a (charged multivesicular body protein 2A)
- Chmp2b (charged multivesicular body protein 2B)
- Chmp3 (charged multivesicular body protein 3)
- Chmp4b (charged multivesicular body protein 4B)
- Chmp4c (charged multivesicular body protein 4C)
- Chmp6 (charged multivesicular body protein 6)
- Chmp7 (charged multivesicular body protein 7)
- Coro1a (coronin, actin binding protein 1A)
- Osbpl10 (oxysterol binding protein-like 10)
- Osbpl11 (oxysterol binding protein-like 11)
- Osbpl9 (oxysterol binding protein-like 9)
- P2rx7 (purinergic receptor P2X, ligand-gated ion channel, 7)
- Pla2g5 (phospholipase A2, group V)
- Rab14 (RAB14, member RAS oncogene family)
- Rab20 (RAB20, member RAS oncogene family)
- Rab34 (RAB34, member RAS oncogene family)
- Rab39a (RAB39A, member RAS oncogene family)
- Rab7 (RAB7, member RAS oncogene family)
- Rab7b (RAB7B, member RAS oncogene family)
- Rufy4 (RUN and FYVE domain containing 4)
- Srpx (sushi-repeat-containing protein)
- Syt7 (synaptotagmin VII)
- Tmem175 (transmembrane protein 175)

GO term: lysosome organization
A process that is carried out at the cellular level which results in the assembly, arrangement of constituent parts, or disassembly of a lysosome. A lysosome is a cytoplasmic, membrane-bounded organelle that is found in most animal cells and that contains a variety of hydrolases.
Identifier: GO:0007040
Synonyms: lysosome organisation
Parent terms: is a lytic vacuole organization
Child terms with annotated genes: phagolysosome assembly (17); lysosomal membrane organization (18)
